mitotic DNA replication preinitiation complex assembly
Macaca mulatta, Gene Ontology annotations

Any DNA replication preinitiation complex assembly that is involved in mitotic cell cycle.

Identifier: GO:1902977
Synonyms: DNA replication preinitiation complex formation involved in mitotic cell cycle; pre-IC complex assembly involved in mitotic cell cycle
Parent terms: is a DNA replication preinitiation complex assembly; is a mitotic cell cycle process; part of mitotic DNA replication
Aspect: biological process
Evidence codes: IBA biological aspect of ancestor

Genes annotated directly (1):
- CDC45 (cell division cycle 45): involved in, IBA
